Organism: Rattus norvegicus
Source: Rat Genome Database disease ontology annotations
Evidence codes: ISO sequence orthology

Genes annotated directly (2):
- Nek1 (NIMA-related kinase 1): ISO from OMIM; ISO from ClinVar PMID:25741868
- Intu (inturned planar cell polarity protein): ISO from ClinVar

Disease: orofaciodigital syndrome II
An orofaciodigital syndrome that is characterized by cleft lip/palate, lobulated tongue with nodules, dental anomalies including tooth agenesis, maxillary hypoplasia, conductive hearing loss, and poly-, syn-, and brachydactyly that has material basis in compound heterozygous mutation in the NEK1 gene on chromosome 4q33.
Identifier: DOID:0060959
Synonyms: Mohr Syndrome; Oral-facial-digital syndrome, type 2; Oral Facial Digital Syndrome, Type II; orofaciodigital syndrome 2
Parent terms: is a autosomal recessive disease; is a orofaciodigital syndrome
